# catalytic activity, acting on RNA

Organism: Drosophila melanogaster
Source: Gene Ontology annotations
Aspect: molecular function
Evidence codes: IEA electronic annotation

Catalytic activity that acts to modify RNA.

Genes annotated directly (1):
- pcm (pacman): enables, IEA

Further genes annotated to more specific terms (295):
abs, Adar, Adat1, aft, AGO1, AGO2, AGO3, ais, AlaRS, AlaRS-m, AlkB, alpha-PheRS, angel, ArgRS, ArgRS-m, armi, AsnRS, AsnRS-m, AspRS, AspRS-m, Ate1, ath, aub, bel, beta-PheRS,
bin3, BoYb, Brr2, CG10077, CG10214, CG10333, CG1074, CG10802, CG10903, CG10909, CG11109, CG11269, CG11342, CG11837, CG11980, CG12128, CG12375, CG1239, CG12822, CG12863, CG12917, CG1307, CG13690, CG14062, CG14100,
CG14118, CG14120, CG14443, CG14618, CG14683, CG14903, CG1582, CG15914, CG16790, CG17327, CG1750, CG17807, CG18048, CG18596, CG18853, CG2006, CG2100, CG2124, CG2145, CG2972, CG3021, CG3045, CG31368, CG31381, CG31759,
CG32075, CG3225, CG32281, CG32344, CG33346, CG34140, CG34195, CG3434, CG3527, CG3808, CG3819, CG4045, CG42360, CG4338, CG4610, CG5292, CG5800, CG6094, CG6345, CG6418, CG6550, CG6701, CG6839, CG7137, CG7483,
CG7544, CG7849, CG7878, CG8097, CG8545, CG8611, CG8915, CG8939, CG9117, CG9143, CG9386, CG9630, CG9752, Clp, Cmtr1, Cpsf73, cu, CysRS, CysRS-m, Dbp21E2, Dbp45A, Dbp73D, Dbp80, Dcr-1, Dcr-2,
Ddx1, Ddx56, Dhx15, Dis3, Dis3l2, drosha, Dtd, Dtwd2, Dus1, Dus2, Dus3, Dus4, eIF4A, Elp3, EndoG, EndoU, Exd2, Fen1, Fib, fid, fs(1)Yb, GatA, GatB, Gem3, GlnRS,
GluProRS, GluRS-m, GlyRS, Hel25E, Helz, Hen1, HisRS, IleRS, IleRS-m, IntS11, Ire1, kz, l(1)G0020, l(2)10685, l(2)37Cb, ldbr, LeuRS, LeuRS-m, LysRS, mahe, me31B, MetRS, MetRS-m, Mettl2, Mettl3,
Mettl4, Mettl5, mkg-p, mldr, mle, Mov10, Mrm2, mRNA-cap, Mt2, Mtr4, mtTFB1, mtTFB2, Nbr, Nsun2, Nsun5, PAN2, pea, PheRS-m, pit, piwi, PNPase, Polr1A, Polr1B, Polr1C, Polr1D,
Polr1H, Polr2A, Polr2B, Polr2C, Polr2E, Polr2F, Polr2H, Polr2I, Polr2J, Polr2K, Polr2L, Polr3A, Polr3B, Polr3K, PolrMT, Pop1, Pop2, Prim1, ProRS-m, Prp16, Prp5, Pstk, pths, Pus1, Pus10,
Pus7, Rai1, Rat1, Regnase-1, Rexo5, Rhau, rin, RluA-1, RluA-2, Rm62, RNASEK, RNaseMRP:RNA, RNaseP:RNA, RNaseX25, RNaseZ, rnh1, Rnmt, Rpp14a, Rpp14b, Rrp6, Rs1, rswl, Rtc1, Rtca, RtcB,
SecS, SerRS, SerRS-m, Setx, Sid, Slimp, Smg6, Snp, SoYb, spn-E, Suv3, Swt1, Tailor, Tcs3, Tcs4, Tengl1, Tengl2, Tengl3, Tengl4, Tgs1, Tgt, THG, ThrRS, Top3beta, Tpt,
Trax, Trm1, Trm7-32, Trm7-34, Trmt61, TrpRS, TrpRS-m, Tsen2, Tsen34, tst, Tudor-SN, twin, TyrRS, TyrRS-m, Upf1, ValRS, ValRS-m, vas, WRNexo, zuc

Identifier: GO:0140098
Parent terms: is a catalytic activity, acting on a nucleic acid
Child terms with annotated genes: RNA helicase activity (58); RNA-3'-phosphate cyclase activity (1); RNA nuclease activity (77); RNA methyltransferase activity (51); RNA guanylyltransferase activity (2); RNA ligase activity (1); DNA/RNA helicase activity (2); mRNA 5'-diphosphatase activity (1); oxidative RNA demethylase activity (1); RNA uridylyltransferase activity (2); RNA polymerase activity (20); RNA NAD+-cap (NAD+-forming) hydrolase activity (1); catalytic activity, acting on a tRNA (113); catalytic activity, acting on a rRNA (22); RNA topoisomerase activity (1); mRNA 5'-triphosphate monophosphatase activity (1); RNA 2',3'-cyclic phosphatase activity (1); RNA 2'-phosphatase activity (1)
